MP_ABNORMAL_PREIMPLANTATION_EMBRYO_MORPHOLOGY
Mus musculus, MSigDB 2026.2.Mm, Mammalian Phenotype Ontology

any structural anomaly of an embryo between fertilization and implantation

Exact source: MP:0014137

Members (267):
Fzr1, Ptbp1, Taf8, Terf1, Actr3, Cstf2, Itgb3, Ddx10, Emg1, Uba3, Taf5, Nanog, Dnmt3l, Elf5, Fhip1a, Alkbh1, Ctcf, Ipo7, Fgfr2, Tlk2, Ttc1, Incenp, Racgap1, Gm20517, Tbcc,
Vps4b, Ctnnb1, Sprtn, Osbp, Espl1, Dpm1, Mecr, Prl4a1, Plcb3, Trim28, Txnrd1, Brd4, Bmp5, Cdk1, Pnpla6, Klf5, Sars1, Smad4, Ndel1, Orc6, Znhit2, Nubpl, Arnt, Zpr1, Pikfyve,
Pcgf6, Tada3, Fbxl5, Polr2j, Nodal, Nup93, Ppp4c, Prim1, Esrrb, Cdk12, Evx1, Ddx18, Plac1, Dhx37, Mnat1, Bard1, Dhx9, Hspa5, Gab1, Lamb1, Ncoa6, Wdr36, Smarcc1, Asb4, Dctn6,
Aatf, Ranbp2, Kansl3, Smchd1, Ptpn11, Nf2, Ttk, Csde1, Rpain, Snx13, Csnk2b, Hnf1b, Dnm1l, Met, Birc5, Aurka, Zwint, Ssb, Thbd, Ahctf1, Taf12, Rptor, Mcrs1, Rbbp4, Pitrm1,
Bub3, Itgb7, Mcm10, Mga, Sbno1, Enpp2, Tpt1, Brca1, Med23, Nup214, Ets2, Pcyt1a, Ehmt2, Smarca5, Tfdp1, Cenpa, Spint1, Zfp830, Exosc2, Cul3, Isy1, Fen1, Utp4, Dmbt1, Kdm6a,
Mapk14, Map2k1, Rybp, Polr2b, Cdh1, Fbxo5, Mapk1, Sptb, Haus4, Mtor, H2az1, Nelfb, Ndufa13, Cdc25a, Sox2, Nrbp1, Nusap1, Krt8, Med1, Lama1, Mbtps1, Dut, Polr1d, Ect2, Chm,
Rpl38, Prdm1, Ppp1r8, Ddx3x, Cops3, Cr1l, Trrap, Urb1, Pold1, Znhit3, Sall4, Cdx2, Naa10, Atad3a, Gmnn, Mybl2, Cul7, Gnl3, Tfap2c, Brk1, Recql4, Denr, Ldoc1, Cxxc1, Pdcd2,
Rangap1, Gnpnat1, Tgs1, Cops5, Dhx8, Smn1, Thoc3, Taf10, Lonp1, Ssrp1, Trim59, Gab3, Chd8, Cherp, Pmm2, Zfp622, Cdkn1c, Erf, Gt(ROSA)26Sor, Bub1b, Znhit1, Scfd1, Eomes, Rae1, Ttc4,
Cnot3, Ctnna1, Pprc1, Atp6v0c, Pdcd7, Itgb1, Syde1, Mdfi, Atp2b1, Zc3h4, Clptm1, H13, Egln1, Ruvbl2, N6amt1, Cdc7, Rad54l2, Tubgcp2, Bptf, Frs2, Thoc1, Mis18a, Mad2l1, Ttpa, Tmx2,
C3, Dad1, Egfr, Elavl1, Tead4, Zfp24, Snap23, Socs3, Smad2, Dcaf13, Noc3l, Rtel1, Hgf, Arpc3, Fgfr1, Pou5f1, Chd4, Tsix, Hand1, Pot1a, Syna, Serpinb5, Med28, Pparg, Cog1,
Cops2, Nbn, Epcam, Senp2, Mfn2, Pou2f1, Polr1b, Il11ra1, Pbrm1, Vps53, Eny2, Snapc2, Prl8a2, Aurkb, Ube2i, Nifk, Lin9
